# acute chest syndrome

Organism: Mus musculus
Source: Alliance of Genome Resources disease annotations
Evidence codes: IEA electronic annotation

A lung disease that involves a vasoocclusive crisis of the pulmonary vasculature seen in patients with sickle cell anemia. The crisis is initiated by a lung infection, and the resulting inflammation and loss of oxygen tension leads to sickling of red cells and further vasoocclusion. The disease has symptom fever, has symptom pleuritic chest pain, has symptom tachypnea, has symptom cough, has symptom hypoxemia, has symptom marked leukocytosis, and has symptom diffuse infiltrates on chest radiograph.

Associated genes (14):
- Hbb-b1 (hemoglobin, beta adult major chain): implicated via orthology, IEA based on HBB (Hsa)
- Hbb-bs (hemoglobin, beta adult s chain): implicated via orthology, IEA based on HBB (Hsa)
- Gstm6 (glutathione S-transferase, mu 6): implicated via orthology, IEA based on GSTM1 (Hsa)
- Nos3 (nitric oxide synthase 3, endothelial cell): implicated via orthology, IEA based on NOS3 (Hsa)
- Hbb-bt (hemoglobin, beta adult t chain): implicated via orthology, IEA based on HBB (Hsa)
- Hbb-bh2 (hemoglobin beta, bh2): implicated via orthology, IEA based on HBB (Hsa)
- Hbb-b2 (hemoglobin, beta adult minor chain): implicated via orthology, IEA based on HBB (Hsa)
- Gstm3 (glutathione S-transferase, mu 3): implicated via orthology, IEA based on GSTM1 (Hsa)
- Cttn (cortactin): implicated via orthology, IEA based on CTTN (Hsa)
- Hmox1 (heme oxygenase 1): implicated via orthology, IEA based on HMOX1 (Hsa)
- Gstm2 (glutathione S-transferase, mu 2): implicated via orthology, IEA based on GSTM1 (Hsa)
- Gstt1 (glutathione S-transferase, theta 1): implicated via orthology, IEA based on GSTT1 (Hsa)
- Gstm1 (glutathione S-transferase, mu 1): implicated via orthology, IEA based on GSTM1 (Hsa)
- Vegfa (vascular endothelial growth factor A): implicated via orthology, IEA based on VEGFA (Hsa)

Identifier: DOID:1584
Synonyms: acute chest syndrome in sickle cell disease; Acute Chest Syndromes
Parent terms: is a sickle cell anemia; is a syndrome; is a lung disease; is a Respiration Disorders
